regulation of double-strand break repair (GO:2000779)
Homo sapiens, miEAA, GO Annotations indirect mature

microRNAs (428):
hsa-miR-6806-3p hsa-miR-185-5p hsa-miR-579-3p hsa-miR-324-3p hsa-miR-548aq-3p hsa-miR-92b-3p hsa-miR-548bb-3p hsa-miR-133a-5p hsa-miR-522-3p hsa-miR-1276 hsa-miR-5000-3p hsa-miR-7855-5p hsa-miR-607 hsa-miR-548h-3p hsa-miR-4699-3p hsa-miR-6803-5p hsa-miR-548ap-3p hsa-miR-548ar-3p hsa-miR-551b-5p hsa-miR-557 hsa-miR-891a-3p hsa-miR-548x-5p hsa-miR-4699-5p hsa-miR-6716-5p hsa-miR-3671
hsa-miR-6770-5p hsa-miR-6876-3p hsa-miR-182-5p hsa-miR-676-5p hsa-miR-3135b hsa-miR-106b-5p hsa-miR-3163 hsa-miR-4635 hsa-miR-1183 hsa-miR-4723-5p hsa-miR-29b-3p hsa-miR-18a-3p hsa-miR-520g-3p hsa-miR-6500-5p hsa-miR-423-3p hsa-miR-7161-3p hsa-miR-27b-3p hsa-miR-4693-5p hsa-miR-7515 hsa-miR-548a-3p hsa-miR-4525 hsa-miR-4729 hsa-let-7i-5p hsa-miR-6510-3p hsa-miR-6870-3p
hsa-let-7e-5p hsa-miR-548ac hsa-miR-10a-5p hsa-miR-3529-3p hsa-miR-6499-3p hsa-miR-320e hsa-miR-561-3p hsa-miR-1307-3p hsa-miR-335-5p hsa-miR-1185-1-3p hsa-miR-6866-3p hsa-miR-429 hsa-miR-4316 hsa-miR-130b-5p hsa-miR-1303 hsa-miR-4799-3p hsa-miR-188-5p hsa-miR-450a-2-3p hsa-miR-644a hsa-miR-4503 hsa-miR-652-3p hsa-miR-5010-5p hsa-miR-6776-3p hsa-miR-145-5p hsa-miR-4665-5p
hsa-miR-7-2-3p hsa-miR-3605-5p hsa-miR-3682-5p hsa-miR-183-3p hsa-miR-5100 hsa-miR-1-3p hsa-miR-4464 hsa-miR-4762-5p hsa-miR-3617-3p hsa-miR-5580-3p hsa-miR-129-5p hsa-miR-455-3p hsa-let-7i-3p hsa-miR-450b-5p hsa-miR-1285-5p hsa-miR-4748 hsa-miR-584-3p hsa-miR-6507-3p hsa-miR-122-5p hsa-miR-1283 hsa-miR-6844 hsa-miR-5702 hsa-miR-507 hsa-miR-128-3p hsa-miR-376c-3p
hsa-miR-548b-3p hsa-miR-4789-3p hsa-miR-499a-3p hsa-miR-491-5p hsa-miR-708-5p hsa-miR-3662 hsa-miR-670-3p hsa-miR-9-5p hsa-miR-6132 hsa-miR-1976 hsa-miR-3944-5p hsa-miR-4710 hsa-miR-4774-5p hsa-miR-3128 hsa-miR-6811-3p hsa-miR-23a-3p hsa-miR-8063 hsa-miR-3924 hsa-miR-6738-3p hsa-miR-3139 hsa-miR-30a-5p hsa-miR-6739-3p hsa-miR-1229-3p hsa-miR-7156-5p hsa-miR-5681a
hsa-miR-6821-3p hsa-miR-5572 hsa-miR-4289 hsa-miR-802 hsa-miR-544b hsa-miR-214-5p hsa-miR-410-3p hsa-miR-4751 hsa-miR-6857-5p hsa-miR-33b-5p hsa-miR-548q hsa-miR-25-3p hsa-miR-181b-5p hsa-let-7a-5p hsa-miR-6787-3p hsa-miR-1273h-3p hsa-miR-3179 hsa-miR-5191 hsa-miR-548aa hsa-miR-3176 hsa-let-7f-5p hsa-miR-101-3p hsa-miR-1200 hsa-miR-6809-3p hsa-miR-4662a-5p
hsa-miR-338-3p hsa-miR-548d-3p hsa-miR-4452 hsa-miR-3652 hsa-miR-374c-5p hsa-miR-4282 hsa-miR-937-5p hsa-miR-744-5p hsa-miR-504-3p hsa-miR-3154 hsa-miR-532-5p hsa-miR-378a-3p hsa-miR-8058 hsa-miR-6073 hsa-miR-3611 hsa-miR-493-3p hsa-miR-548az-3p hsa-miR-21-5p hsa-miR-5692b hsa-miR-6822-3p hsa-miR-6870-5p hsa-miR-1301-3p hsa-miR-3912-3p hsa-miR-26b-5p hsa-miR-4778-5p
hsa-miR-138-1-3p hsa-miR-1202 hsa-miR-4430 hsa-miR-33a-5p hsa-miR-200b-3p hsa-miR-412-3p hsa-miR-4753-3p hsa-miR-197-3p hsa-miR-548g-5p hsa-miR-20b-5p hsa-miR-218-5p hsa-miR-548x-3p hsa-let-7c-5p hsa-miR-3928-5p hsa-miR-92a-3p hsa-miR-520h hsa-miR-5011-5p hsa-miR-548t-3p hsa-miR-548az-5p hsa-miR-5009-5p hsa-miR-6501-3p hsa-miR-5088-3p hsa-miR-224-3p hsa-miR-548c-3p hsa-miR-548z
hsa-miR-4789-5p hsa-miR-2053 hsa-miR-498-5p hsa-miR-215-5p hsa-miR-592 hsa-miR-519d-3p hsa-miR-626 hsa-miR-4310 hsa-miR-330-3p hsa-miR-3919 hsa-miR-1277-3p hsa-miR-369-3p hsa-miR-20a-5p hsa-miR-6836-5p hsa-miR-4271 hsa-miR-2392 hsa-miR-331-3p hsa-miR-5587-5p hsa-miR-4665-3p hsa-miR-5195-3p hsa-miR-548at-5p hsa-miR-548ae-3p hsa-miR-320a-3p hsa-miR-6828-5p hsa-miR-4720-5p
hsa-miR-3680-3p hsa-miR-548t-5p hsa-miR-4328 hsa-miR-143-5p hsa-let-7b-3p hsa-miR-6782-3p hsa-miR-187-5p hsa-miR-505-3p hsa-miR-6864-5p hsa-miR-193b-3p hsa-miR-548l hsa-miR-98-3p hsa-miR-3143 hsa-miR-3658 hsa-miR-31-5p hsa-miR-484 hsa-miR-4677-5p hsa-miR-3126-3p hsa-miR-19b-3p hsa-miR-7111-5p hsa-miR-7-1-3p hsa-miR-503-5p hsa-miR-326 hsa-miR-155-5p hsa-miR-526b-5p
hsa-miR-499b-3p hsa-miR-206 hsa-miR-192-3p hsa-miR-1304-3p hsa-miR-6790-3p hsa-miR-1245b-3p hsa-miR-5697 hsa-miR-575 hsa-miR-16-5p hsa-miR-548f-3p hsa-miR-19a-3p hsa-miR-27a-3p hsa-miR-1238-3p hsa-miR-340-3p hsa-miR-548n hsa-miR-6853-3p hsa-miR-7856-5p hsa-miR-590-3p hsa-miR-151a-3p hsa-miR-3124-3p hsa-miR-4633-3p hsa-miR-4700-3p hsa-miR-633 hsa-miR-2467-3p hsa-miR-186-5p
hsa-miR-28-5p hsa-miR-18a-5p hsa-miR-548ah-3p hsa-miR-6772-5p hsa-miR-5571-5p hsa-miR-605-5p hsa-miR-1294 hsa-miR-525-3p hsa-miR-545-5p hsa-miR-5692a hsa-miR-4725-3p hsa-miR-9500 hsa-miR-22-3p hsa-miR-5088-5p hsa-miR-17-5p hsa-miR-5692c hsa-miR-200c-3p hsa-miR-1298-3p hsa-miR-4277 hsa-miR-191-3p hsa-miR-3180-5p hsa-miR-4756-3p hsa-miR-6514-3p hsa-miR-548am-3p hsa-miR-6780b-5p
hsa-miR-130b-3p hsa-miR-3191-5p hsa-miR-216b-5p hsa-miR-374b-5p hsa-miR-4272 hsa-miR-26a-5p hsa-miR-98-5p hsa-miR-96-5p hsa-miR-127-5p hsa-miR-548f-5p hsa-miR-138-5p hsa-miR-7109-5p hsa-miR-766-3p hsa-miR-758-3p hsa-miR-375-3p hsa-miR-8084 hsa-miR-1295a hsa-miR-5696 hsa-miR-548e-3p hsa-miR-297 hsa-miR-526b-3p hsa-miR-5698 hsa-miR-190a-3p hsa-miR-655-3p hsa-miR-4742-3p
hsa-miR-4712-5p hsa-miR-29a-3p hsa-miR-4436a hsa-miR-7107-5p hsa-miR-324-5p hsa-miR-106a-5p hsa-miR-24-3p hsa-miR-770-5p hsa-miR-548j-3p hsa-miR-6868-5p hsa-miR-148b-3p hsa-miR-2110 hsa-miR-4698 hsa-miR-432-3p hsa-miR-302c-5p hsa-miR-496 hsa-miR-1277-5p hsa-miR-3194-5p hsa-miR-3686 hsa-miR-1234-3p hsa-miR-194-5p hsa-miR-1248 hsa-miR-3613-3p hsa-miR-93-5p hsa-miR-100-5p
hsa-miR-192-5p hsa-miR-615-3p hsa-miR-8076 hsa-miR-3688-3p hsa-miR-4660 hsa-miR-149-5p hsa-let-7b-5p hsa-miR-944 hsa-miR-5047 hsa-miR-4450 hsa-miR-4324 hsa-miR-6126 hsa-miR-4438 hsa-miR-7157-5p hsa-miR-5683 hsa-miR-4260 hsa-miR-5693 hsa-miR-92a-2-5p hsa-miR-6510-5p hsa-miR-6792-5p hsa-miR-493-5p hsa-miR-6872-3p hsa-miR-548aj-5p hsa-miR-1179 hsa-miR-767-5p
hsa-miR-760 hsa-miR-6083 hsa-miR-7151-3p hsa-miR-5588-5p hsa-miR-378a-5p hsa-miR-4676-5p hsa-let-7f-1-3p hsa-miR-3973 hsa-let-7a-3p hsa-miR-544a hsa-miR-382-3p hsa-miR-329-5p hsa-miR-103a-3p hsa-miR-6751-5p hsa-miR-340-5p hsa-miR-1288-5p hsa-miR-3972 hsa-miR-93-3p hsa-miR-124-3p hsa-miR-3678-3p hsa-miR-4511 hsa-miR-142-3p hsa-miR-634 hsa-miR-548e-5p hsa-miR-1185-2-3p
hsa-miR-1275 hsa-miR-6801-5p hsa-miR-548aj-3p hsa-miR-6847-5p hsa-miR-1226-3p hsa-let-7f-2-3p hsa-miR-200a-3p hsa-miR-4668-5p hsa-miR-183-5p hsa-miR-1271-5p hsa-miR-4477a hsa-miR-524-3p hsa-miR-4273 hsa-miR-506-3p hsa-miR-4299 hsa-miR-567 hsa-miR-383-5p hsa-miR-222-3p hsa-miR-221-3p hsa-miR-3074-3p hsa-miR-374a-5p hsa-miR-216a-5p hsa-miR-664b-3p hsa-miR-196a-5p hsa-miR-29c-3p
hsa-miR-3914 hsa-miR-4454 hsa-miR-6131
